Set: SP2_K562_hg19_1 (part 2 of 2)
Species: Homo sapiens
Database: Harmonizome dataset ENCODE Transcription Factor Binding Site Profiles
Set type: transcription factor binding site profile
Association: gene-transcription factor binding site profile associations by binding of transcription factor near transcription start site of gene in cell line
Measurement: transcription factor DNA-binding by ChIP-seq

Genes, continued:
MPC1, SSR4, SETD1A, NUCB2, PNPO, IDH3G, SEMA4C, TMEM260, UACA, PPM1B, HEXA-AS1, TSSC4, GP1BB, TAF7, HMOX2, RNF216, JPT1, TUFM, RPUSD1, TMEM68, ZNF394, SELENOO, HIPK1, PBX4, ALKBH4,
CCND3, ZBED8L, CHKB, PDS5A, U2SURP, SNORD59A, PPP3CA-DT, APPL1, MCM8, GPX4, AKT1S1, AAAS, LIN37, MED30, FAM76B, CDCA2, EIF2B5, AP4M1, PRPF38B, RFWD3, SPSB3, PRSS30P, DCUN1D5, MIIP, MYH14,
METTL18, MANF, TICRR, TRIM68, ARHGEF10, RSPH1, U2AF1, EIF1AD, HNRNPA1P10, RUVBL1, ZNF436-AS1, LOC440600, PPFIA3, TXNL4B, SFXN3, SLC48A1, PAIP1, IFT27, SNX17, ARVCF, LOC100130417, CEP164, SRPRA, AAMP, FZD4,
SSR3, ZDHHC12, ZNF555, BOP1, YPEL5, RNF13, EFTUD2, HERC3, PATZ1, WDR5B, ARAF, UVSSA, HMMR, FMNL3, ZNF789, FN3KRP, ACOT8, LOC646626, MORN1, TOMM40L, FUT2BP, STRAP, SBDS, NEDD1, ERGIC3,
C1orf52, C12orf75, MAP3K9, RNF44, WBP11, BLOC1S1-RDH5, SRSF6, GTF2IRD2B, METTL27, WDR25, KBTBD8, MIR4449, MFSD12, SNORD55, THAP9, GPR158, POLR2G, ABCB8, OSBPL2, CALR3, MICOS13, TMEM256, TPRN, CSNK1G1, ZNF646,
ERLEC1, TKFC, MIR18A, FAM32A, CCDC12, TUBB4B, BPGM, ATP6AP1, SLC33A2, ANKRD54, ZNF16, SMIM12, MPP1, DESI1, GPR180, PRKCQ, NDUFB7, RUVBL2, MIR425, IRX5, CCNB2, RARS2, ANKRD49, MALAT1, PAGR1,
LINC00240, RBM22, ERRFI1, DNAAF19, LOC100507373, COPS7A, MED4, ORC3, HIF1AN, PHF20, STRA13, ELP6, TCERG1, KRABD5, TMEM165, DDX54, PNKP, THOC6, PAX6, TAX1BP1, H3C1, KATNIP, MDP1, LSM1, ZNF695,
GLCCI1, COIL, BANF1, TOP3B, TIMM17A, KNSTRN, BOLA3-DT, POLR3A, TUBGCP4, PRSS21, SP1, GUSBP1, VTA1, ZNF620, SNORD54, UMPS, ERICH1, DDX18, LRP8, BABAM1, ATP5MJ, C19orf47, MORF4L1, PDSS2, EFCAB11,
MYD88, CCDC167, ZNF563, ALG12, LOC100289361, TIMMDC1, SEC24C, CFAP410, XBP1, DCLRE1C, ARL6IP1, FBXO5, DDX50, TRIM45, WDR89, TMUB2, TRIM37, C22orf39, SZT2, PRKAB2, GLS, MSX1, PHF1, NUS1, RSAD1,
SNAP47, FSIP1, CCDC146, ATP5F1B, ERCC3, L2HGDH, HBP1, RINT1, ETF1, LOC652276, CCZ1B, RPL18, KIF24, PIGH, ATF4, MOSPD2, HINFP, TEX261, VIRMA, SNRPE, SLC9A1, POLD2, PFN4, APLP2, LMOD1,
FAM221B, DCTPP1, FASTKD3, MRTO4, RBM6, WDR75, ZFTRAF1, FNBP4, DPP8, UBE2J2, ADIPOR1, MIR130B, PAX6-AS1, ZSWIM3, PYCR2, TTLL5, ENO1, TBC1D17, CLASP1, ADPRS, ANAPC11, SOCS5, PHETA1, MRPL43, RAD51AP2,
NAA10, TFB2M, TAF5L, MRPL2, TMED2, GYS1, HSPA5, CXXC1, GRN, CALU, ADRM1, ZNF493, CTPS1, MDC1, GFOD3P, PITRM1, ERCC5, BAX, PEX7, C18ORF21, SCARNA13, TMEM50B, ANKRD46, CKS1B, RBM39,
GNPTG, PEX16, POP1, TRNT1, ZBED5, UROD, MAP4K2, RCN2, MACIR, ZSWIM4, CTH, ATF2, ZNF619, NUAK2, NPC2, PDIA6, IFT122, C19orf25, API5, CFAP298, CLEC16A, TOMM40, SNX14, TCAF1, SREK1,
TTC16, ZNF324, DACT3, STMP1, MCM5, CDC37, GANAB, RPLP1, KATNAL2, OLA1, HYAL3, PRDX5, SLC30A1, JUP, PTTG1, LAMTOR2, CALR, PIERCE1, CRY1, KLF11, CLCN6, RBM15, CEP68, SCAF1, ARL13B,
KIF14, WASHC5, ANO10, DENND6B, ISG20L2, CCDC102A, PNP, TOR1AIP2, ACTN3, IBTK, HRAS, ZNF101, ADK, CENPF, NDUFA6, PTRH1, PCOTH, DMXL1, WASH2P, FAM161B, METRN, PSMA3-AS1, IL10RA, ERP29, SYCP2,
ZNF148, TARBP2, LENG1, PPIA, ME2, INIP, HDGFL2, PARP3, METTL25, SLC25A42, KCTD2, RABL3, MOGS, RBMX, TRAM1, RPS20, YJU2B, RBM10, MTCH1, HEYL, USP15, PTPN12, APEH, LMAN2L, AMD1,
TATDN2, ERCC6L2-AS1, ATP5F1E, GCC2, ZDHHC5, ZBTB39, TAB1, P4HB, PDCD11, ATAD2B, RPL26, CLTB, TRMT112, TECR, BUB3, SMIM8, TMTC4, ZFP91-CNTF, RCL1, SLC41A1, IDI1, SF1, GPBP1L1, LZTFL1, SNRPD2,
MPRIP, MCM10, PCTP, ATP7B, DEXI, GUSBP4, SLC15A4, IL11RA, TPP2, RFX2, NGDN, POLR2J4, PPIF, PDCD10, PC, POLR3K, PET100, AIP, MARCHF8, ZC3H6, ADAD2, LRRC47, INO80C, JUND, RPUSD2,
UFD1, HJURP, YWHAB, DNAAF8, PIK3R3, PFDN5, LPCAT3, DMTF1, ZNF775, COX7A2, YTHDF2, TUBGCP6, UBR5, UGGT1, CCNF, TLE3, LIX1L, WFS1, UBALD1, PGAP2, RANBP1, HABP4, ARID5A, C19orf48P, DPH3,
ZNF783, USP36, PNRC1, NOXA1, BRWD1, AGPAT1, CAT, RPS19, LRRC56, SLC37A4, GOT1, SPRYD3, JADE3, CHCHD2, CSTB, WASF3, TMEM184C, MED11, ARFGAP1, ARL14EP, KLHDC2, TRAIP, FTL, RNF166, PMF1-BGLAP,
COPE, FLYWCH2, ATG16L1, LOC283194, ZNF689, ZNF669, ST7L, PPP2R5A, MBD4, ITGB3, MAP2K3, PSMC3, ARID4A, ZGPAT, FLVCR1, GABARAPL2, ANP32A, NUCLEOLIN, LOC648691, TBC1D12, EMC7, AGO1, PLCL1, COMMD4, SF3A3,
IER5L, EXT1, EIF2AK3, MCM6, RPL27, BRIP1, PPP6R1, CYB5R5, ZNF430, GDE1, DHODH, VAMP1, CORO7-PAM16, ARRB2, RAB39A, ROCK1P1, TMEM69, PNPLA4, QPCTL, SURF2, FAM3C, ZNF268, NUBP2, OSBP, MTRES1,
C19orf53, MARK3, SNORD46, HDIP1, ZKSCAN8, CETN2, IDH3A, LSM10, FKBP3, ZNF668, TTLL11, PIP5KL1, RARS1, MBD2, UBE2M, CHD6, ZBTB5, RHEB, EPB41L4A-AS1, NIP7, SNORA64, DDX11, C19orf73, AK9, PIGY,
TSC22D4, CDK5R2, RBX1, SANBR, KLHL24, PODXL2, MARCHF3, LENG8, LYPLA2, ZSCAN25, MIDN, PPP2R5E, STK11IP, FZD7, NUP214, TECPR2, CREBRF, STX7, LCA5, PAF1, RPL7, RNF26, LETM2, CDKN3, FBXL18,
MSTO2P, DNAJC7, CREB3L3, EIF4H, ACAA1, RPL13AP5, HECTD3, TBC1D22B, NUDT22, ZNF628, EVI5L, IBA57, MEX3C, TSPAN33, KDM6A, GTF2I, SNX11, DCAF11, HIF1A, TBX18, JAG2, GIPC1, COA4, CIRBP-AS1, TXNDC9,
RPSA, EXD3, ORC2, SNX29, MXD4, PRKACA, ZFR, PPP1R15B, ZNF92, GTPBP1, FBXO46, LOC100130950, NEK4, ZNF572, ZMYM5, DHTKD1, VPS26B, AHCYL2, BAIAP2, PADI2, CCDC159, DUSP23, DNAJA1, TIGD4, LIN54,
CDC6, GRK6, WDR18, ZNF57, IP6K1, GPATCH2L, RMI1, CAP1, GORASP2, TTC21B, FAM120A, SRP14, EXOC1, HSCB, HLCS, SHPK, CIRBP, C1GALT1C1, GPN2, INCENP, PTOV1, INHBE, CYSRT1, MAML1, LRIG2,
MRPS18A, ZNF197, NXF1, CTU2, RSF1, NAT9, ASF1B, ZNF274, PNKD, PEX12, WARS1, ZNF134, PIN1, PSMG3, EHMT1, RFFL, TMCC2, RPS19BP1, NOM1, COX6B1, BSDC1, PRDM10, ELK1, TPGS1, RAB4B-EGLN2,
ZBTB43, DENND4A, UXT, BCL10, PJA2, STOML2, CRLF3, SIRT2, TULP3, CRIPT, MTMR14, BCS1L, BFAR, CCDC15, KMT2E, ZBTB20, ALAD, AFG2B, TDP1, SRGAP1, CKAP2L, C11orf24, RPL36A-HNRNPH2, RCCD1, SACK1D,
RPS7, AGRN, BOLA3, ERAL1, C18orf32, TIMM8B, CBLB, RBFA, ZNF726, TAF1C, NUDCD2, ZBTB8B, ANKHD1-EIF4EBP3, PCSK4, NTAN1, LNX2, FAM76A, BYSL, GNG7, MSANTD4, CNEP1R1, PPIB, CRNDE, NSMCE1, FLJ21408,
RAB4B, SCAF8, EEF1E1-BLOC1S5, DPY19L3, SIVA1, FBH1, MIR17HG, KLHL11, TIGD5, TBP, NLK, MVK, TRAPPC6B, PHF12, ATXN2L, PSMB3, MTHFD1, MIR301B, SYVN1, CROT, NF2, FYTTD1, TMEM94, GLI4, PDIA3,
PCIF1, CSE1L, ISCA1, NUDT16, STIL, CEP120, CDC45, TRAPPC11, ZFP91, PARL, DMAC2L, SHARPIN, SLC11A2, RCN3, ITPKC, UBALD2, GOSR1, GPR3, METTL1, IRS2, MLH1, HIRA, SRM, CD63, ZNF564,
ACO1, SELENOS, HSF2, ACTR1A, FAM227B, RPN2, THAP7, CIAO1, CTNNBIP1, CDCA4, GNB1L, RMND1, DRC9, YARS1, RALGPS1, KLF13, LOC728743, REEP3, RSBN1, DIDO1, SNX32, DHRS4-AS1, TMEM129, THRAP3, DELE1,
PCYOX1L, DNAJC14, CINP, ZCCHC17, SPTLC2, U2AF2, SPRING1, APOM, NDUFAF3, ANKRD11, SLC9A8, SSBP2, FLII, HNRNPC, CCDC148, PEX19, OXSR1, CACNA1G, TIMM10, POLDIP2, IMMP1L, ARID3B, CAMTA2, ARRDC1-AS1, DHX35,
E2F1, TMEM259, SCML2, PPARD, KMT5A, CCDC59, SLC25A38, ISOC2, AP2S1, EXOC4, MTPN, RPL38, CCDC61, FUT8, CEP57, EPCIP-AS1, CYREN, ACTR1B, SERPINI1, RTL10, MAP3K12, POU3F1, DROSHA, CPD, VPS28,
LSM5, THG1L, JAKMIP1, SDHAF1, SDF2L1, TOMM70, MGME1, MGAT2, SRP19, QTGAL, EHD4, STX5, GTF2E1, GRPEL1, DNAJB1, MGAT1, MORN2, CACTIN, MARCHF6, TK1, NACC1, PODNL1, TTBK2, ZNF787, RRM2,
HPS5, OSBPL9, IFT56, DTWD1, PSMB1, E2F3, AQR, RAB5C, ARFRP1, MEA1, CCNB1, G6PC3, LOC441666, NUDT2, FDFT1, ALKBH6, ATXN3, AGBL5, CCP110, NFIL3, SAMTOR, RBM17, ZSCAN30, SIN3A, PIK3C3,
SSBP3, ZNF597, RAB8A, RNU6ATAC, MIS12, ZRANB3, ZNF175, SLC52A2, GINS4, SEL1L, NARF, ZNF436, RPS17, WBP1L, SNORD104, ZBTB7A, ASB6, HIBADH, EI24, ABT1, TGS1, PMM1, ZNF267, FAHD1, ARK2N,
KHDC1, DNLZ, MPV17L2, ACSS2, COPA, DHX38, HAGH, DERL3, ZNF584, NR3C2, ARF4, CUTA, HOXC13, PDXP, PRR14L, COMT, PDE6D, ACLY, MED15, TSPAN31, ETV5, EMC1, TMEM116, USF3, NANS,
PYCR3, SEMA4F, RABGAP1, ENO1-AS1, DCAF4, ABAT, NUP54, GOT2, STAG3, POLR1H, LOC100507053, TENT5B, RUMY4, STX18, UBIAD1, ELAVL3, DET1, SECISBP2, CUEDC2, STAU1, BAZ1B, MOSMO, UHRF1, BMAL1, TRIM24,
AKAP8L, PRR12, CSNK2A2, SLC27A1, PGBD4, TBL3, SKIC8, DRC2, PQBP1, VPS4B, ACTB, FIMP1, MAFA, PDHA1, ZNF324B, SEC61G, HNRNPD, ICAM4, PLIN3, COA1, NBR1, ANKRD27, FBXO8, SLC35H1, FBXO22,
MAP3K14, FLAD1, IGFLR1, LPXN, MIR17, PLEKHG4, ZNF749, STK40, SLFN5, FAM156A, SMIM29, SNHG10, RPF2, BORCS6, PRADC1, CBLL1, ILK, RUFY2, CEP20, CDR2, RRN3, POLQ, RRAS, KIFC2, RSPRY1,
SPAG7, PEDS1-UBE2V1, DCUN1D4, UBP1, MLLT1, CHEK2, CDCA3, SLC26A2, APC2, LINC00339, ZWINT, SEM1, MSMO1, SRBD1, MIR1181, ZNF678, FANCM, FRG1BP, NADK2, RCOR1, CABLES2, COA6, BRCA2, MEGF9, SNHG11,
RABGEF1, FKBP14, ZNF7, CYP2R1, DNAJC27, PLEKHH3, BRPF3, SEC14L1, SLC26A6, XTBD1, STXBP5, CASP9, NUP88, EHD1, PPP1R7, URB1, NABP2, GUK1, MIR4638, ARHGAP19, ERF, NR2C2, NCBP2, PSMD11, BCLAF1,
GATAD2A, YLPM1, SEPTIN2, NAIF1, ABCF2, RNF6, TRUB2, ABL1, EIF5B, RPS9, FKBPL, ATF7IP2, PCYT2, HIF3A, NEDD4L, MTRFR, SGF29, TPRG1L, RAD54L, PCNP, TOB1, DISP1, KLHDC3, NEMP1, HAPSTR1,
CYLD, ZSCAN23, RAD9A, NAGPA, THAP6, C21orf58, SP9, UFC1, RPL26L1, OGG1, RFX3, HEMK1, LOC644656, ZNF501, ZDHHC8, TSLIG1, TARS2, ATP5MC1, CREB3L2, ZNF253, RAB5B, HTT-AS, MICU1, SLC35A1, TRIM52,
DALRD3, NRBP1, CRY2, SLC19A2, ERV3-1, CCT3, VBP1, VKORC1, DIS3, DNAJC16, LAS1L, ZNF445, CPSF7, HMGB2, MYO9B, RUBCN, HEXA, CCDC32, RGS5, CR1L, MRPS12, HPCAL4, CHPF2, PTK2B, SMARCC1,
PCF11, JRKL, IGSF9, FRS3, ZNF552, AMOT, CHKA, ALG3, NCSTN, TRAPPC9, CCT6A, ALG8, HES1, IZUMO4, NUF2, ZCCHC9, MCU, PIM1, C1QTNF6, PPP2R1A, SS18L2, ZSCAN26, LOC389247, CS, CRCP,
TMEM256-PLSCR3, MTMR4, SNORA57, MAEA, CAND1, ATP2A1, MRPL12, GBA1, TULP2, KLC4, DMWD, TAS1R1, TEKT4P2, LNP1, IER2, SSR4P1, CHST2, LMNB1, MATCAP1, CHAF1A, ATP5IF1, ZNF460, RNFT2, FHIT, ANKRD30BL,
ZKSCAN4, PCYT1A, PCNA-AS1, ZCCHC14, OIP5-AS1, KDM4A, GTPBP3, GSK3B, CDH15, FANCF, TLCD5, NR4A2, SLC30A6, MEAK7, ATG9A, RABGGTA, PLAGL2, PSKH1, ZFPM1, GID4, ANKRD34A, ACTR6, OPA3, PRC1, RHOF,
TMEM201, FOXH1, MRTFA, ABCA11P, PASK, TRIB2, ODR4, YJU2, POMT2, DDA1, GOPC, G6PD, PHF5A, PML, COMMD5, IL40, ATP6V1D, C8orf76, FGD6, NT5DC2, HDAC1, MBTPS2, FER, AARS2, FOXK2,
DHRS4, HDAC6, FCHO1, TSPAN3, NSMCE2, SUN1, TM2D1, TADA2B, RPLP0, EDF1, PPM1K, PLBD2, SAMD10, DCAF10, CEP83, SDHD, DRC10, NUFIP2, ZNF93, NOL6, HS3ST3B1, CAGE1, HMGN1, NXT1, P2RX4,
CRBN, TBCE, ZNF252P, GATD3, TRMU, TIMM44, ZNF774, MRPL37, ZNF271P, MIR933, CCDC116, LMBRD2, TTK, SUN2, EIF5, ZNF595, ZBTB7B, TTYH3, TMEM97, ZNF250, METTL13, TMEM198B, KDM4D, STK17A, TECPR1,
DPP9, ZNF594, RNF5P1, STT3A, RNF4, ZKSCAN3, VCP, DHCR24, TAF1, ANAPC15, GET3, INTS1, EML2, RPS2, MIR639, ING1, PI4K2A, HYCC1, CEP89, ERH, DCAF7, SF3B4, KYAT1, RIMOC1, TSNARE1,
MTDH, TMEM170A, DUSP10, SUPT20H, PROSER3, DPP3, GHITM, ZNF417, WDR36, P2RX6P, KLF5, NR2C1, ZNF277, FHOD1, GOLIM4, ZNF184, CACYBP, COPZ1, RAB40C, ZNF672, HACL2, E2F8, CDCA8, H2AZ2, EIF4G2,
CCDC180, DNAJC8, AP2A1, ZNF837, PHAX, NACA, HSPE1, PTP4A2, GOLPH3L, C6orf52, FBXL9P, ZNF543, ZNF687, TPCN1, ATP1A3, MIR3687-1, ANKZF1, SLC25A37, R3HCC1, KIF21B, METTL23, TRAFD1, CRKL, ZNF709, THOC5,
ZC3H10, PRXL2B, LOC100268168, DNAI3, VEZT, ATF7, STAT1, CDIPT, ZNF35, DLGAP5, ZC3H7A, SCYL3, KAT6B, FAM174C, USP16, CEP152, TOM1, CSKMT, PSMC5, TMED1, MIR3190, TAMM41, FOXO3, TMEM217, GEMIN8P4,
NPAT, BAG4, KDM3B, HSD11B1L, GPR155, ACAT2, MTFR1L, PTBP1, MSL3, NAPA, STYX, CEP131, DCTN2, ATM, PLA2G15, DNAJC27-AS1, COQ6, ZDHHC9, BCL2L11, RPAIN, HNRNPAB, MRPL51, THOC1, DCAF16, TEX22,
SGO2, URB1-DT, SYCE3, MTFR1, DCTN3, CAPZA1, RPE, SEMA6C, MTOR, TMEM38A, EDEM3, SH2B1, SPCS2, TIGD3, ARB2A, PKIB, CCDC25, SQLE, ELL, POLR2C, DCTN4, C12orf60, DYNLT2B, AARS1, PRRT2,
HGS, RPL41, WDR81, KDM1A, ACTL6A, ZNF662, RBM14, ZNF431, C1orf74, METTL14, MTR, PPM1D, SKP2, ARHGEF1, DNAJB5, MRNIP, TNKS, SARNP, LOC729506, CNOT1, PAAF1, UBE2F, HEXIM2, DNAJC1, SP2,
LUC7L2, AMDHD2, ELAC1, PIBF1, UBC, CCDC51, SCO1, RBBP7, TSC2, SHBG, HIP1, KIAA0232, CDC20, ZSCAN22, RANBP9, C19orf44, ZNF322, HSF1, CDC25A, ZNF700, FAM117B, CHLSN, PCNT, KLHDC10, TESK2,
TEDC2, AKT2, RBM4, RNF25, CYB561D1, RP2, TMBIM6, ENSA, ZNF251, FOXN2, ATR, POLR3GL, NPTN, ALG5, SNORA50C, EPM2AIP1, DIABLO, INPP5E, PABPC4, ATP6AP2, DDX49, MRPL28, ATP6V1E1, EPB41, LOC148413,
DNAJC3, REX1BD, MND1, KLF6, AAMDC, ZNF653, SPHK2, BBS12, MARS1, RNU11, RECK, RALB, THAP8, ZNF107, ARL2, MAST4, PTPN23, RPS28, PAXBP1, HINT3, LMAN2, ZNRF2, TIGD7, OST4, SFPQ,
PYCR1, ZNF195, SLC25A25, ZNF273, SNORD35B, RPS3A, PSPH, HSPA8, PRMT1, ZNF502, MRPS33, ISCA2, MRPL47, UBE2S, ABHD17A, TPR, TOX4, HMGCR, NUCB1, UBE2Q2P2, RBM14-RBM4, KCTD5, ACAP2, IFI27L1, LARS2,
IGSF9B, KBTBD3, ARL6IP6, TMEM208, PANK2, RMI2, FOXRED1, ALKBH7, SLC19A1, FIBCD1, PSME3IP1, ATP5F1D, C9orf78, MIR658, INTS11
